episodic ataxia type 2
Mus musculus, Alliance of Genome Resources disease annotations

An episodic ataxia that is characterized by periodic ataxia and nystagmus, and has material basis in autosomal dominant inheritance of mutation in the calcium channel gene CACNA1A.

Identifier: DOID:0050990
Synonyms: acetazolamide-responsive episodic ataxia syndrome; Acetazolamide-Responsive Hereditary Paroxysmal Cerebellar Ataxia; APCA; Ataxia, Familial Paroxysmal; CAPA; Cerebellar ataxia, paroxysmal, Acetazolamide-responsive
Parent terms: is a episodic ataxia; is a pathologic nystagmus
Evidence codes: IEA electronic annotation; TAS traceable author statement

Associated genes (1):
- Cacna1a (calcium channel, voltage-dependent, P/Q type, alpha 1A subunit): implicated, TAS (Cacna1a<tm1Lory>) PMID:28688851; TAS (Cacna1a<tm1.1Ehess>) PMID:25109669; TAS (Cacna1a<tg>) PMID:25855180 | implicated via orthology, IEA based on CACNA1A (Hsa)
